Hsp90 protein binding
Gallus gallus, Gene Ontology annotations

Binding to Hsp90 proteins, any of a group of heat shock proteins around 90kDa in size.

Identifier: GO:0051879
Synonyms: Hsp90 binding; Hsp90 class protein binding
Parent terms: is a heat shock protein binding
Aspect: molecular function
Evidence codes: IBA biological aspect of ancestor; IEA electronic annotation; IMP mutant phenotype; IPI physical interaction

Genes annotated directly (6):
- HSP90AA1 (heat shock protein 90 alpha family class A member 1): enables, IMP PMID:8832390
- ESR1 (estrogen receptor 1): enables, IPI with HSP90AA1 PMID:8832390
- UNC45B (unc-45 myosin chaperone B): enables, IBA
- PGR (progesterone receptor): enables, IPI with HSP90AA1 (occurs in oviduct; occurs in cytosol) PMID:2779568; IPI with HSP90AA1 PMID:8114727
- PTGES3L (prostaglandin E synthase 3 (cytosolic)-like): enables, IEA; IBA
- PTGES3 (prostaglandin E synthase 3): enables, IEA; IBA

Genes annotated directly: enables, IBA; IEA (5):
- FKBP6 (FK506 binding protein 6)
- PPEF2 (protein phosphatase with EF-hand domain 2)
- STIP1 (stress induced phosphoprotein 1)
- TELO2 (telomere maintenance 2)
- UNC45A (unc-45 myosin chaperone A)

Genes annotated directly: enables, IEA (16):
A0A8V1AFM6, AHR1A, AHSA1, CHORDC1, ERN1, HDAC8, HIF1A, HSF1, KSR1, NPAS2, NR3C1, PPID, SLC12A2, STUB1, TSC2, USP19
